# trivalent inorganic cation transport

Organism: Homo sapiens
Source: Harmonizome dataset GO Biological Process Annotations 2015
Set type: biological process

The directed movement of inorganic cations with a valency of three into, out of or within a cell, or between cells, by means of some agent such as a transporter or pore. Inorganic cations are atoms or small molecules with a positive charge which do not contain carbon in covalent linkage. (Gene Ontology, GO_0072512)

Genes (38):
- ATP6V1A (ATPase H+ transporting V1 subunit A)
- RAB11B (RAB11B, member RAS oncogene family)
- ATP6V0A4 (ATPase H+ transporting V0 subunit a4)
- ATP6V0B (ATPase H+ transporting V0 subunit b)
- ATP6V0D2 (ATPase H+ transporting V0 subunit d2)
- ATP6V1H (ATPase H+ transporting V1 subunit H)
- CLTC (clathrin heavy chain)
- REP15 (RAB15 effector protein)
- STEAP2 (STEAP2 metalloreductase)
- TFRC (transferrin receptor)
- DNM2 (dynamin 2)
- ATP6V1D (ATPase H+ transporting V1 subunit D)
- ATP6V1C1 (ATPase H+ transporting V1 subunit C1)
- MCOLN1 (mucolipin TRP cation channel 1)
- ATP6V0A2 (ATPase H+ transporting V0 subunit a2)
- ATP6V1B2 (ATPase H+ transporting V1 subunit B2)
- ATP6V1G3 (ATPase H+ transporting V1 subunit G3)
- ATP6V1E2 (ATPase H+ transporting V1 subunit E2)
- ATP6V1C2 (ATPase H+ transporting V1 subunit C2)
- STEAP3 (STEAP3 metalloreductase)
- ATP6V0E2 (ATPase H+ transporting V0 subunit e2)
- TF (transferrin)
- ATP6V0A1 (ATPase H+ transporting V0 subunit a1)
- SNX3 (sorting nexin 3)
- TCIRG1 (T cell immune regulator 1, ATPase H+ transporting V0 subunit a3)
- ATP6V0C (ATPase H+ transporting V0 subunit c)
- ATP6V1F (ATPase H+ transporting V1 subunit F)
- ATP6AP1 (ATPase H+ transporting accessory protein 1)
- STEAP1 (STEAP family member 1)
- ATP6V1B1 (ATPase H+ transporting V1 subunit B1)
- ATP6V1G2 (ATPase H+ transporting V1 subunit G2)
- ATP6V0D1 (ATPase H+ transporting V0 subunit d1)
- LMTK2 (lemur tail kinase 2)
- ATP6V0E1 (ATPase H+ transporting V0 subunit e1)
- ATP6V1E1 (ATPase H+ transporting V1 subunit E1)
- STEAP4 (STEAP4 metalloreductase)
- STEAP1B (STEAP family member 1B)
- ATP6V1G1 (ATPase H+ transporting V1 subunit G1)

Link: http://amigo.geneontology.org/amigo/term/GO:0072512
